axon extension
Homo sapiens, Harmonizome dataset GO Biological Process Annotations 2025

Long distance growth of a single axon process involved in cellular development. (Gene Ontology, GO_0048675)

Link: http://amigo.geneontology.org/amigo/term/GO:0048675
Set type: biological process
Association: gene-biological process associations from curated gene annotations
Measurement: association by literature curation

Genes (22):
- MAP1B (microtubule associated protein 1B)
- SEMA3F (semaphorin 3F)
- NRP1 (neuropilin 1)
- SLIT3 (slit guidance ligand 3)
- USP9X (ubiquitin specific peptidase 9 X-linked)
- PPP3CB (protein phosphatase 3 catalytic subunit beta)
- SEMA3A (semaphorin 3A)
- ULK2 (unc-51 like autophagy activating kinase 2)
- C9orf72 (C9orf72-SMCR8 complex subunit)
- DCLK1 (doublecortin like kinase 1)
- AUTS2 (activator of transcription and developmental regulator AUTS2)
- ULK1 (unc-51 like autophagy activating kinase 1)
- CYFIP1 (cytoplasmic FMR1 interacting protein 1)
- SSNA1 (SS nuclear autoantigen 1)
- NLGN3 (neuroligin 3)
- NRP2 (neuropilin 2)
- SEMA5B (semaphorin 5B)
- SLC9A7 (solute carrier family 9 member A7)
- CDK5 (cyclin dependent kinase 5)
- ALCAM (activated leukocyte cell adhesion molecule)
- SEMA5A (semaphorin 5A)
- SLIT2 (slit guidance ligand 2)
